Organism: Homo sapiens
Source: Biocyc, Enrichment Map gene sets

Genes (2):
NADK, NNT

Pathway: NAD phosphorylation and transhydrogenation
Identifier: NADPHOS-DEPHOS-PWY-1
